DNA modification
Escherichia coli K-12, Gene Ontology annotations

The covalent alteration of one or more nucleotide sites in DNA, resulting in a change in its properties.

Identifier: GO:0006304
Parent terms: is a DNA metabolic process; is a macromolecule modification
Child terms with annotated genes: DNA restriction-modification system (8)
Aspect: biological process
Evidence codes: IEA electronic annotation

Genes annotated directly (2):
- hsdR (type I restriction enzyme EcoKI endonuclease subunit): involved in, IEA
- mutH (DNA mismatch repair protein MutH): involved in, IEA

Further genes annotated to more specific terms (7):
dam, hsdM, hsdS, mcrB, mcrC, mrr, yfdM
